cytosolic ribosome
Bos taurus, Gene Ontology annotations

A ribosome located in the cytosol.

Identifier: GO:0022626
Parent terms: is a ribosome; part of cytosol
Child terms with annotated genes: cytosolic large ribosomal subunit (98); cytosolic small ribosomal subunit (66)
Aspect: cellular component
Evidence codes: IBA biological aspect of ancestor; IEA electronic annotation; ISS sequence or structural similarity

Genes annotated directly (5):
- RPS8 (ribosomal protein S8): part of, IEA | located in, IEA
- UBA52 (ubiquitin A-52 residue ribosomal protein fusion product 1): is active in, IBA | part of, IEA
- APOD (apolipoprotein D): located in, ISS
- RNF10 (ring finger protein 10): is active in, IEA; ISS
- RIOK3 (RIO kinase 3): is active in, ISS

Genes annotated directly: located in, IEA (34):
A0A0A0MPA4, A0A3Q1MN57, A0A3Q1MTI8, A0AAA9T308, A0AAF6ZQK7, A0ABI0NL64, A0ABI0NU00, A0ABI0NV81, E1B8G4, E1BAT6, E1BEQ3, E1BHA5, F1MQJ8, F1MUM6, F1N0W3, G3MYE2, G3N1F5, G3N288, LOC100336029, LOC107132672, LOC112448430, RPL17, RPS10, RPS16, RPS17,
RPS18, RPS19, RPS20, RPS23, RPS26, RPS28, RPS29, RPS3, RPS5

Genes annotated directly: is active in, IEA (8):
ASCC2, ETF1, GSPT1, HBS1L, LTN1, NEMF, RNF14, RNF25

Genes annotated directly: part of, IEA (16):
- RPL10A (ribosomal protein L10a)
- RPL13A (ribosomal protein L13a)
- RPL19 (ribosomal protein L19)
- RPL22 (ribosomal protein L22)
- RPL23 (ribosomal protein L23)
- RPL27 (ribosomal protein L27)
- RPL29 (ribosomal protein L29)
- RPL30 (ribosomal protein L30)
- RPL34 (ribosomal protein L34)
- RPL37 (ribosomal protein L37)
- RPL37A (ribosomal protein L37a)
- RPL38 (ribosomal protein L38)
- RPL7A (ribosomal protein L7a)
- RPLP0 (ribosomal protein lateral stalk subunit P0)
- RPLP1 (ribosomal protein lateral stalk subunit P1)
- RPS12 (ribosomal protein S12)

Genes annotated directly: located in, IEA | part of, IEA (4):
RPS11 RPS15 RPS21 RPS25

Genes annotated directly: is active in, IBA (5):
- ISG15 (ISG15 ubiquitin like modifier)
- RPS27A (ribosomal protein S27a)
- PELO (pelota mRNA surveillance and ribosome rescue factor)
- UBC (ubiquitin C)
- UBB (ubiquitin B)

Further genes annotated to more specific terms (115):
RPL23A, RPL26, A0A3Q1MFH1, E1BHM9, RPL9, RPL36, RPL10, RPL8, LOC511302, RPL6, A0ABI0P6I3, LOC101906914, LOC619131, F1N3R2, G3N0T8, RPL18, E1B983, RPS13, RPS2, E1BGR7, RPL7, RPL13, A0A3Q1LQD0, A0A3Q1LST0, RPS14,
A0A3Q1M4M0, RPL35, RPS27L, RPL24, A0A3Q1LS99, F1N7A3, RPLP2, RPS15A, FAU, G3X7N2, RPL3L, A0AAA9T6K1, A0A3Q1M695, A0A3Q1MP79, RPL26L1, RPL31, LOC101902561, A0A3Q1LKR0, F1MJH2, F1MR01, G3MXR3, RPL28, RPL11, E1BFX3, RPL14,
G3MXR5, E1B7A8, LOC132344312, RPL27A, F1MM67, DHX29, A0A3Q1LVC3, RPL36A, F1MHJ6, RPL15, A0ABI0NW65, E1BFM3, A0A3Q1LZ14, RPS3A, F1MH76, E1BLY1, RPS27, RPS24, E1BGR6, RPL12, A0A3Q1LNR2, E1BE42, A0AAA9SVG2, A0A452DJ23, A0AAA9T1N2,
A0ABI0NNG6, G3N2H8, RPS6, RPL18A, LOC132344467, RPL35A, G3N0K3, F1MJ14, G3N267, E1B8L7, LOC101906221, A0A3Q1MBQ4, A0AAA9T879, RPL39, A0A3Q1M547, F1MDX5, LARP4, RPL10L, A0A3Q1LX62, RPS9, A0A3Q1MB96, RPL5, RPL4, LOC107132395, A0A3Q1LNV2,
F1MG09, G3MX45, RPSA, RPL3, G3N206, LOC781576, A0A3Q1LRX4, RPS7, RPL32, RPS4X, A0A3Q1LP69, G3N2R1, G3MWX5, LOC101903301, RPL21
